basolateral plasma membrane (GO:0016323) (part 2 of 2)
Homo sapiens, miEAA, GO Annotations indirect mature

microRNAs, continued:
hsa-miR-6515-3p, hsa-miR-122-5p, hsa-miR-19b-2-5p, hsa-miR-6783-3p, hsa-miR-6134, hsa-miR-4706, hsa-miR-23a-5p, hsa-miR-128-3p, hsa-miR-4270, hsa-miR-1914-5p, hsa-miR-6876-5p, hsa-miR-124-3p, hsa-miR-8084, hsa-miR-1292-3p, hsa-miR-98-5p, hsa-miR-3199, hsa-miR-4464, hsa-miR-6769b-3p, hsa-miR-7-2-3p, hsa-miR-6790-3p, hsa-miR-6734-5p, hsa-miR-6070, hsa-miR-3167, hsa-miR-577, hsa-miR-4425,
hsa-miR-4763-3p, hsa-miR-326, hsa-miR-7161-3p, hsa-miR-17-3p, hsa-miR-6132, hsa-miR-4667-3p, hsa-miR-3929, hsa-miR-6133, hsa-miR-101-3p, hsa-miR-4721, hsa-miR-3928-3p, hsa-miR-671-5p, hsa-miR-466, hsa-miR-6765-3p, hsa-miR-3135b, hsa-miR-4453, hsa-miR-548b-5p, hsa-miR-6762-3p, hsa-miR-3617-3p, hsa-miR-548d-5p, hsa-miR-375-3p, hsa-miR-485-5p, hsa-miR-337-3p, hsa-miR-6124, hsa-miR-3918,
hsa-miR-1273h-3p, hsa-miR-3620-3p, hsa-miR-563, hsa-miR-4803, hsa-miR-3679-3p, hsa-miR-3065-5p, hsa-miR-141-5p, hsa-miR-580-3p, hsa-miR-4677-5p, hsa-miR-3908, hsa-miR-4690-5p, hsa-miR-1293, hsa-miR-744-3p, hsa-miR-188-5p, hsa-miR-490-5p, hsa-miR-3916, hsa-miR-6770-3p, hsa-miR-888-3p, hsa-miR-27b-5p, hsa-miR-206, hsa-miR-6842-3p, hsa-miR-4450, hsa-miR-4295, hsa-miR-5003-5p, hsa-miR-511-5p,
hsa-miR-1299, hsa-miR-4284, hsa-miR-4308, hsa-miR-2116-3p, hsa-miR-5692b, hsa-miR-4257, hsa-miR-582-5p, hsa-miR-1183, hsa-miR-3180, hsa-miR-5702, hsa-miR-4712-3p, hsa-miR-5695, hsa-miR-520e-3p, hsa-miR-506-3p, hsa-miR-411-3p, hsa-miR-2115-5p, hsa-miR-15b-5p, hsa-miR-376a-5p, hsa-miR-6894-5p, hsa-miR-4326, hsa-miR-6885-3p, hsa-miR-4741, hsa-miR-5587-3p, hsa-miR-3140-3p, hsa-miR-369-3p,
hsa-miR-4272, hsa-miR-4524a-3p, hsa-miR-4260, hsa-miR-642a-3p, hsa-miR-185-3p, hsa-miR-500a-5p, hsa-miR-219b-3p, hsa-miR-5579-5p, hsa-miR-4267, hsa-miR-519c-5p, hsa-miR-2467-3p, hsa-miR-1182, hsa-miR-4538, hsa-miR-7843-5p, hsa-miR-646, hsa-miR-6782-5p, hsa-miR-570-5p, hsa-miR-6766-3p, hsa-miR-6752-5p, hsa-miR-561-3p, hsa-miR-658, hsa-miR-4530, hsa-miR-4458, hsa-miR-4467, hsa-miR-6748-3p,
hsa-miR-6779-3p, hsa-let-7i-5p, hsa-miR-7851-3p, hsa-miR-1324, hsa-miR-548as-3p, hsa-miR-6746-3p, hsa-miR-146a-5p, hsa-miR-5688, hsa-miR-105-5p, hsa-miR-488-3p, hsa-miR-491-5p, hsa-miR-4757-5p, hsa-miR-626, hsa-miR-320a-3p, hsa-miR-552-3p, hsa-miR-6736-3p, hsa-miR-8054, hsa-miR-3937, hsa-miR-6785-5p, hsa-miR-5011-5p, hsa-miR-4330, hsa-miR-6778-3p, hsa-miR-4287, hsa-miR-8070, hsa-miR-3672,
hsa-miR-548n, hsa-miR-559, hsa-miR-4779, hsa-miR-302a-5p, hsa-miR-608, hsa-miR-4506, hsa-miR-6879-3p, hsa-miR-7155-3p, hsa-miR-6856-5p, hsa-miR-4314, hsa-miR-1291, hsa-miR-297, hsa-miR-5197-5p, hsa-miR-211-5p, hsa-miR-889-3p, hsa-miR-6794-5p, hsa-miR-3674, hsa-miR-500b-3p, hsa-miR-374b-5p, hsa-miR-126-5p, hsa-miR-9-3p, hsa-miR-607, hsa-miR-593-3p, hsa-miR-192-5p, hsa-miR-6857-5p,
hsa-miR-6735-5p, hsa-miR-4668-3p, hsa-miR-378a-5p, hsa-miR-193b-5p, hsa-miR-21-5p, hsa-miR-493-3p, hsa-miR-513b-5p, hsa-miR-23b-3p, hsa-miR-2392, hsa-miR-125a-3p, hsa-miR-1909-3p, hsa-miR-3159, hsa-miR-5584-5p, hsa-miR-548ar-5p, hsa-miR-514a-5p, hsa-miR-5589-3p, hsa-miR-4481, hsa-miR-8088, hsa-miR-548o-5p, hsa-miR-4469, hsa-miR-4329, hsa-miR-128-2-5p, hsa-miR-1224-5p, hsa-miR-373-3p, hsa-miR-3065-3p,
hsa-miR-3133, hsa-miR-330-3p, hsa-miR-4433a-3p, hsa-miR-6831-5p, hsa-miR-4462, hsa-miR-140-3p, hsa-miR-4659b-3p, hsa-miR-4262, hsa-miR-6130, hsa-miR-3138, hsa-miR-1910-5p, hsa-miR-26a-5p, hsa-miR-6506-5p, hsa-miR-6826-3p, hsa-miR-3664-3p, hsa-miR-6769b-5p, hsa-miR-5699-3p, hsa-miR-215-5p, hsa-miR-6888-3p, hsa-miR-6810-3p, hsa-miR-6893-3p, hsa-miR-3664-5p, hsa-miR-3941, hsa-miR-33b-5p, hsa-miR-3977,
hsa-miR-152-3p, hsa-miR-3921, hsa-miR-4705, hsa-miR-30a-3p, hsa-miR-4781-5p, hsa-miR-4472, hsa-miR-664b-3p, hsa-miR-4539, hsa-miR-122-3p, hsa-miR-6870-3p, hsa-miR-5580-3p, hsa-miR-3160-3p, hsa-miR-3198, hsa-miR-5582-5p, hsa-miR-133b, hsa-miR-3180-5p, hsa-miR-6836-3p, hsa-miR-498-5p, hsa-miR-4667-5p, hsa-miR-548aa, hsa-miR-4796-3p, hsa-miR-1260a, hsa-miR-4537, hsa-miR-542-3p, hsa-miR-199a-3p,
hsa-miR-4789-3p, hsa-miR-23b-5p, hsa-miR-597-3p, hsa-miR-150-3p, hsa-miR-7854-3p, hsa-miR-4306, hsa-miR-924, hsa-miR-4498, hsa-miR-7106-5p, hsa-miR-3529-3p, hsa-miR-3125, hsa-miR-144-3p, hsa-miR-6809-3p, hsa-miR-362-3p, hsa-miR-548f-5p, hsa-miR-3666, hsa-miR-647, hsa-miR-8063, hsa-miR-148a-3p, hsa-miR-4680-5p, hsa-miR-548p, hsa-miR-615-3p, hsa-miR-424-3p, hsa-miR-943, hsa-miR-92b-5p,
hsa-miR-3190-5p, hsa-miR-10b-3p, hsa-miR-6824-3p, hsa-miR-6747-5p, hsa-miR-888-5p, hsa-miR-5584-3p, hsa-miR-5590-3p, hsa-miR-1184, hsa-miR-6739-5p, hsa-miR-302e, hsa-miR-1470, hsa-miR-6892-3p, hsa-miR-4784, hsa-miR-151b, hsa-miR-8068, hsa-miR-4292, hsa-miR-5195-3p, hsa-miR-1197, hsa-miR-302d-5p, hsa-miR-365b-3p, hsa-miR-4468, hsa-miR-365a-3p, hsa-miR-4516, hsa-miR-9500, hsa-miR-4783-5p,
hsa-miR-675-5p, hsa-miR-3667-3p, hsa-miR-106b-5p, hsa-miR-6720-5p, hsa-miR-5047, hsa-miR-539-5p, hsa-miR-19a-5p, hsa-miR-1825, hsa-miR-216a-3p, hsa-miR-3179, hsa-miR-661, hsa-miR-3152-5p, hsa-miR-4293, hsa-miR-3156-5p, hsa-miR-3173-3p, hsa-miR-93-3p, hsa-miR-6864-3p, hsa-miR-30e-3p, hsa-miR-876-5p, hsa-miR-4494, hsa-miR-4738-3p, hsa-miR-4443, hsa-miR-6851-5p, hsa-miR-5186, hsa-miR-3194-3p,
hsa-miR-223-3p, hsa-miR-3925-5p, hsa-miR-5091, hsa-miR-3605-5p, hsa-miR-4701-5p, hsa-miR-499b-5p, hsa-miR-6773-3p, hsa-miR-1295a, hsa-miR-5706, hsa-miR-7109-5p, hsa-miR-6513-3p, hsa-miR-181b-5p, hsa-miR-451a, hsa-miR-764, hsa-miR-323b-3p, hsa-miR-323a-5p, hsa-miR-203a-3p, hsa-miR-6881-3p, hsa-miR-6165, hsa-miR-19a-3p, hsa-miR-548av-5p, hsa-miR-6811-5p, hsa-miR-6768-5p, hsa-miR-6823-5p, hsa-miR-548am-5p,
hsa-miR-935, hsa-let-7a-5p, hsa-miR-548f-3p, hsa-miR-3914, hsa-miR-138-2-3p, hsa-miR-548ba, hsa-miR-6856-3p, hsa-miR-603, hsa-miR-526a-5p, hsa-miR-1908-5p, hsa-miR-6747-3p, hsa-miR-548aj-5p, hsa-miR-4649-3p, hsa-miR-30b-5p, hsa-miR-520c-5p, hsa-miR-141-3p, hsa-miR-4774-5p, hsa-miR-7108-3p, hsa-miR-499b-3p, hsa-miR-196a-3p, hsa-miR-107, hsa-miR-3675-3p, hsa-miR-548m, hsa-miR-4643, hsa-miR-7849-3p,
hsa-miR-5690, hsa-miR-34c-5p, hsa-miR-3184-5p, hsa-miR-4505, hsa-miR-7977, hsa-miR-1229-3p, hsa-miR-16-5p, hsa-miR-4511, hsa-miR-3122, hsa-miR-409-3p, hsa-miR-185-5p, hsa-miR-582-3p, hsa-miR-5189-5p, hsa-miR-6790-5p, hsa-miR-4436b-3p, hsa-miR-4756-5p, hsa-miR-5088-3p, hsa-miR-367-3p, hsa-miR-652-5p, hsa-miR-515-5p, hsa-miR-6127, hsa-miR-3689a-3p, hsa-miR-1229-5p, hsa-miR-1267, hsa-miR-4426,
hsa-miR-6809-5p, hsa-miR-19b-3p, hsa-miR-548a-3p, hsa-miR-4787-5p, hsa-miR-6772-3p, hsa-miR-6763-5p, hsa-miR-597-5p, hsa-miR-4782-5p, hsa-miR-4476, hsa-miR-631, hsa-miR-760, hsa-miR-6792-5p, hsa-miR-4645-3p, hsa-miR-3191-5p, hsa-miR-3182, hsa-let-7f-5p, hsa-miR-135a-5p, hsa-miR-2355-5p, hsa-miR-4641, hsa-miR-3176, hsa-miR-1908-3p, hsa-miR-656-3p, hsa-miR-6830-3p, hsa-miR-6783-5p, hsa-miR-1238-5p,
hsa-miR-4672, hsa-miR-5703, hsa-miR-4275, hsa-miR-7160-3p, hsa-miR-373-5p, hsa-miR-922, hsa-miR-637, hsa-miR-7159-3p, hsa-miR-5000-3p, hsa-miR-4514, hsa-miR-5571-3p, hsa-miR-6857-3p, hsa-miR-4495, hsa-miR-4456, hsa-miR-4650-5p, hsa-miR-665, hsa-miR-4302, hsa-miR-4726-5p, hsa-miR-3692-3p, hsa-miR-3662, hsa-let-7d-5p, hsa-miR-6089, hsa-miR-4745-5p, hsa-miR-4691-5p, hsa-miR-4765,
hsa-miR-496, hsa-miR-4670-5p, hsa-miR-376a-3p, hsa-miR-548ah-3p, hsa-miR-3652, hsa-miR-4717-5p, hsa-miR-130b-3p, hsa-miR-5692a, hsa-miR-6749-3p, hsa-miR-4435, hsa-miR-5692c, hsa-miR-8077, hsa-miR-6816-5p, hsa-miR-548al, hsa-miR-4773, hsa-miR-3144-5p, hsa-miR-624-3p, hsa-miR-516b-3p, hsa-miR-5696, hsa-miR-212-3p, hsa-miR-544b, hsa-miR-4251, hsa-miR-4795-5p, hsa-miR-518f-5p, hsa-miR-4725-3p,
hsa-miR-548a-5p, hsa-miR-1343-5p, hsa-miR-30d-3p, hsa-miR-7162-3p, hsa-miR-3064-5p, hsa-miR-6760-5p, hsa-miR-625-3p, hsa-miR-1247-3p, hsa-miR-4449, hsa-miR-6793-3p, hsa-miR-381-3p, hsa-miR-4755-3p, hsa-miR-6804-3p, hsa-miR-1909-5p, hsa-miR-6769a-5p, hsa-miR-433-3p, hsa-miR-4748, hsa-miR-129-1-3p, hsa-miR-548ar-3p, hsa-miR-380-5p, hsa-miR-2682-5p, hsa-miR-4749-5p, hsa-miR-5698, hsa-miR-147b-3p, hsa-miR-605-5p,
hsa-miR-3171, hsa-miR-7153-3p, hsa-miR-4656, hsa-miR-100-5p, hsa-miR-4653-5p, hsa-miR-4700-3p, hsa-miR-3617-5p, hsa-miR-657, hsa-miR-6501-3p, hsa-miR-376a-2-5p, hsa-miR-578, hsa-miR-6880-5p, hsa-miR-197-5p, hsa-miR-891a-3p, hsa-miR-134-5p, hsa-miR-6499-3p, hsa-miR-5008-5p, hsa-miR-214-3p, hsa-miR-4707-3p, hsa-miR-6514-5p, hsa-miR-4457, hsa-miR-371b-5p, hsa-miR-132-5p, hsa-miR-920, hsa-miR-3685,
hsa-miR-494-3p, hsa-miR-4483, hsa-miR-1178-3p, hsa-miR-1306-5p, hsa-miR-7157-3p, hsa-miR-16-2-3p, hsa-miR-572, hsa-miR-4309, hsa-miR-4524a-5p, hsa-miR-4477a, hsa-miR-4282, hsa-miR-4438, hsa-miR-3134, hsa-miR-129-5p, hsa-miR-944, hsa-miR-576-5p, hsa-miR-519d-5p, hsa-miR-99a-5p, hsa-miR-4485-5p, hsa-miR-1204, hsa-miR-20b-3p, hsa-miR-328-3p, hsa-miR-548y, hsa-miR-3926, hsa-miR-8065,
hsa-miR-1244, hsa-miR-6827-5p, hsa-miR-4671-3p, hsa-miR-6504-5p, hsa-miR-197-3p, hsa-let-7e-5p, hsa-miR-1250-5p, hsa-miR-31-3p, hsa-miR-4723-3p, hsa-miR-4790-3p, hsa-miR-3960, hsa-miR-4695-3p, hsa-miR-504-3p, hsa-miR-4274, hsa-miR-6756-3p, hsa-miR-497-3p, hsa-miR-6812-3p, hsa-miR-6849-3p, hsa-miR-6509-3p, hsa-miR-4766-5p, hsa-miR-4463, hsa-miR-2114-5p, hsa-miR-495-3p, hsa-miR-6808-5p, hsa-miR-30e-5p,
hsa-miR-516a-3p, hsa-miR-4524b-5p, hsa-miR-548c-3p, hsa-miR-520d-5p, hsa-miR-30c-1-3p, hsa-miR-7704, hsa-miR-4427, hsa-miR-512-5p, hsa-miR-4732-5p, hsa-miR-6847-3p, hsa-miR-514b-3p, hsa-miR-6716-5p, hsa-miR-145-5p, hsa-miR-4430, hsa-miR-22-5p, hsa-miR-6773-5p, hsa-miR-6791-3p, hsa-miR-7156-5p, hsa-miR-759, hsa-miR-153-5p, hsa-miR-4507, hsa-miR-3132, hsa-miR-510-5p, hsa-miR-4423-3p, hsa-miR-3187-3p,
hsa-miR-6786-3p, hsa-miR-4682, hsa-miR-548ae-5p, hsa-miR-548az-5p, hsa-miR-875-5p, hsa-miR-340-3p, hsa-miR-6835-3p, hsa-miR-5589-5p, hsa-miR-6854-5p, hsa-miR-3144-3p, hsa-miR-4638-5p, hsa-miR-508-3p, hsa-miR-194-5p, hsa-miR-6505-5p, hsa-miR-887-5p, hsa-miR-6509-5p, hsa-miR-193a-3p, hsa-miR-424-5p, hsa-miR-196a-5p, hsa-miR-519e-5p, hsa-miR-6893-5p, hsa-miR-6777-5p, hsa-miR-3158-5p, hsa-miR-4681, hsa-miR-122b-5p,
hsa-miR-3135a, hsa-miR-6888-5p, hsa-miR-219a-5p, hsa-miR-7705, hsa-miR-936, hsa-miR-526b-5p, hsa-miR-148b-3p, hsa-miR-1539, hsa-miR-4790-5p, hsa-miR-5196-5p, hsa-miR-34b-5p, hsa-miR-1260b, hsa-miR-1289, hsa-miR-4261, hsa-miR-329-5p, hsa-miR-3663-3p, hsa-miR-2052, hsa-miR-5571-5p, hsa-miR-6867-3p, hsa-miR-301a-3p, hsa-miR-155-5p, hsa-miR-3936, hsa-miR-5100, hsa-miR-3143, hsa-miR-6729-3p,
hsa-miR-302c-3p, hsa-miR-6727-3p, hsa-miR-1827, hsa-miR-6843-3p, hsa-miR-1225-3p, hsa-miR-570-3p, hsa-miR-4640-3p, hsa-miR-939-3p, hsa-miR-3123, hsa-miR-4646-5p, hsa-miR-195-3p, hsa-miR-664a-5p, hsa-miR-106a-5p, hsa-miR-663a, hsa-miR-634, hsa-miR-6819-3p, hsa-miR-221-5p, hsa-miR-1587, hsa-miR-365b-5p, hsa-miR-548c-5p, hsa-miR-4323, hsa-miR-627-3p, hsa-miR-548j-5p, hsa-miR-6757-3p, hsa-miR-6860,
hsa-miR-4652-5p, hsa-miR-30c-2-3p, hsa-miR-4747-5p, hsa-miR-548d-3p, hsa-miR-6801-3p, hsa-miR-489-3p, hsa-miR-6789-5p, hsa-miR-3202, hsa-miR-548ag, hsa-miR-548e-3p, hsa-miR-6833-3p, hsa-miR-20b-5p, hsa-miR-302c-5p, hsa-miR-217-5p, hsa-miR-520a-3p, hsa-miR-8085, hsa-miR-802, hsa-miR-574-3p, hsa-miR-3622b-3p, hsa-miR-29a-3p, hsa-miR-5010-5p, hsa-miR-1284, hsa-miR-4658, hsa-miR-6870-5p, hsa-miR-20a-5p,
hsa-miR-4510, hsa-miR-548aw, hsa-miR-5681a, hsa-miR-6848-5p, hsa-miR-4734, hsa-miR-218-5p, hsa-miR-758-3p, hsa-miR-6759-5p, hsa-miR-4650-3p, hsa-miR-219a-2-3p, hsa-let-7f-2-3p, hsa-miR-548z, hsa-miR-503-5p, hsa-miR-32-5p, hsa-miR-3663-5p, hsa-miR-4680-3p, hsa-miR-3116, hsa-miR-548at-3p, hsa-miR-6834-5p, hsa-miR-4534, hsa-miR-7-5p, hsa-miR-367-5p, hsa-miR-6799-5p, hsa-miR-509-3-5p, hsa-miR-4786-3p,
hsa-miR-659-5p, hsa-miR-552-5p, hsa-miR-1343-3p, hsa-miR-1237-3p, hsa-miR-4515, hsa-miR-7152-5p, hsa-miR-2278, hsa-miR-6516-5p, hsa-miR-132-3p, hsa-miR-6882-5p, hsa-miR-3682-5p, hsa-miR-6514-3p, hsa-miR-6777-3p, hsa-miR-557, hsa-miR-507, hsa-miR-6890-3p, hsa-miR-6868-3p, hsa-miR-6771-3p, hsa-miR-548b-3p, hsa-miR-6732-5p, hsa-miR-8059, hsa-miR-4727-5p, hsa-miR-92a-2-5p, hsa-miR-31-5p, hsa-miR-4687-3p,
hsa-miR-548ak, hsa-miR-642a-5p, hsa-miR-363-5p, hsa-miR-181d-5p, hsa-miR-4436a, hsa-miR-1231, hsa-miR-548g-5p, hsa-miR-4301, hsa-miR-485-3p, hsa-miR-3149, hsa-miR-4525, hsa-miR-3194-5p, hsa-miR-1207-5p, hsa-miR-2116-5p, hsa-miR-6891-5p, hsa-miR-302a-3p, hsa-miR-4312, hsa-miR-3682-3p, hsa-miR-4743-3p, hsa-miR-8080, hsa-miR-143-5p, hsa-miR-3611, hsa-miR-6758-5p, hsa-let-7c-5p, hsa-miR-379-3p,
hsa-miR-4442, hsa-miR-29b-1-5p, hsa-miR-7978, hsa-miR-6501-5p, hsa-miR-6754-5p, hsa-miR-1248, hsa-miR-4719, hsa-miR-605-3p, hsa-miR-3064-3p, hsa-miR-1179, hsa-miR-3925-3p, hsa-miR-3117-5p, hsa-miR-4496, hsa-miR-3919, hsa-miR-3187-5p, hsa-miR-4770, hsa-miR-6895-3p, hsa-miR-519b-5p, hsa-miR-4695-5p, hsa-miR-4723-5p, hsa-miR-193a-5p, hsa-miR-1224-3p, hsa-miR-6731-5p, hsa-miR-5004-5p, hsa-miR-296-3p,
hsa-miR-320d, hsa-miR-6817-3p, hsa-miR-202-3p, hsa-miR-130a-5p, hsa-miR-5682, hsa-miR-6823-3p, hsa-miR-1226-3p, hsa-miR-524-5p, hsa-miR-4663, hsa-miR-7111-5p, hsa-miR-518e-5p, hsa-miR-548ae-3p, hsa-miR-550b-2-5p, hsa-miR-548x-5p, hsa-miR-526b-3p, hsa-miR-4703-5p, hsa-miR-302b-3p, hsa-miR-4665-3p, hsa-miR-5583-3p, hsa-miR-215-3p, hsa-miR-3620-5p, hsa-miR-4781-3p, hsa-miR-6716-3p, hsa-miR-6866-3p, hsa-miR-4716-5p,
hsa-miR-652-3p, hsa-miR-4745-3p, hsa-miR-4466, hsa-miR-452-3p, hsa-miR-7110-5p, hsa-miR-3120-5p, hsa-miR-410-3p, hsa-miR-548w, hsa-miR-222-3p, hsa-miR-200a-5p, hsa-miR-1200, hsa-miR-301b-3p, hsa-miR-519a-3p, hsa-miR-1273h-5p, hsa-miR-7974, hsa-miR-6507-5p, hsa-miR-4447, hsa-miR-942-3p, hsa-miR-4659a-3p, hsa-miR-137-3p, hsa-miR-548s, hsa-miR-3922-3p, hsa-miR-345-5p, hsa-miR-5010-3p, hsa-miR-210-3p,
hsa-miR-147a, hsa-miR-3681-3p, hsa-miR-4692, hsa-miR-143-3p, hsa-miR-3912-3p, hsa-miR-1228-3p, hsa-miR-3200-3p, hsa-miR-4700-5p, hsa-miR-766-3p, hsa-miR-1266-3p, hsa-miR-581, hsa-miR-4484, hsa-miR-6741-5p
